Disease: congenital myasthenic syndrome 13
Species: Caenorhabditis elegans
Database: Alliance of Genome Resources disease annotations
Description: A congenital myasthenic syndrome characterized by autosomal recessive inheritance of proximal muscle weakness, decremental response to repeated nerve stimulation in EMG studies, and favorable response to acetylcholinesterase inhibitors that has material basis in compound heterozygous mutation in the DPAGT1 gene on chromosome 11q23.
Identifier: DOID:0110676
Synonyms: CMS13; CMSTA2; congenital myasthenic syndrome 13 with tubular aggregates; congenital myasthenic syndrome with tubular aggregates 2
Parent terms: is a autosomal recessive disease; is a congenital myasthenic syndrome
Evidence codes: IEA electronic annotation

Associated genes (1):
- algn-7 (UDP-N-acetylglucosamine--dolichyl-phosphate N-acetylglucosaminephosphotransferase): implicated via orthology, IEA based on DPAGT1 (Hsa)
